# PSG5

Organism: Homo sapiens
Source: Harmonizome dataset Pathway Commons Protein-Protein Interactions
Set type: interacting protein
Association: protein-protein associations from low-throughput or high-throughput protein-protein interaction data
Measurement: association by data aggregation

pregnancy specific beta-1-glycoprotein 5. The human pregnancy-specific glycoproteins (PSGs) are a group of molecules that are mainly produced by the placental syncytiotrophoblasts during pregnancy. PSGs comprise a subgroup of the carcinoembryonic antigen (CEA) family, which belongs to the immunoglobulin superfamily. For additional general information about the PSG gene family, see PSG1 (MIM 176390).[supplied by OMIM, Oct 2009] (NCBI Entrez Gene Database, 5673)

Genes (2):
PRPF40A TIE1

Link: http://www.ncbi.nlm.nih.gov/gene/5673
